Hyperbiliverdinemia ORPHA:276405
Homo sapiens, Enrichr library Orphanet Augmented 2021

Set type: genes associated with a disease
Resource: http://www.orphadata.org/

Genes (101):
- AGTRAP (angiotensin II receptor associated protein)
- ALKBH3 (alkB homolog 3, alpha-ketoglutarate dependent dioxygenase)
- ANXA5 (annexin A5)
- AP2S1 (adaptor related protein complex 2 subunit sigma 1)
- ARL2BP (ARF like GTPase 2 binding protein)
- ARPC3 (actin related protein 2/3 complex subunit 3)
- ATP6V0E1 (ATPase H+ transporting V0 subunit e1)
- ATP6V1F (ATPase H+ transporting V1 subunit F)
- ATRAID (all-trans retinoic acid induced differentiation factor)
- BCAP31 (B cell receptor associated protein 31)
- BLVRA (biliverdin reductase A)
- BLVRB (biliverdin reductase B)
- BRK1 (BRICK1 subunit of SCAR/WAVE actin nucleating complex)
- C19orf53 (chromosome 19 open reading frame 53)
- C2orf76 (chromosome 2 open reading frame 76)
- CBR3 (carbonyl reductase 3)
- CD58 (CD58 molecule)
- CD63 (CD63 molecule)
- CDC26 (cell division cycle 26)
- CHMP2A (charged multivesicular body protein 2A)
- CIAO2B (cytosolic iron-sulfur assembly component 2B)
- CLIC1 (CLIC family member 1)
- COA6 (cytochrome c oxidase assembly factor 6)
- COX14 (cytochrome c oxidase assembly factor COX14)
- CSTB (cystatin B)
- DAD1 (defender against cell death 1)
- DHRS4 (dehydrogenase/reductase 4)
- DRAP1 (DR1 associated protein 1)
- DYNLT1 (dynein light chain Tctex-type 1)
- EMC6 (ER membrane protein complex subunit 6)
- EMC7 (ER membrane protein complex subunit 7)
- GET3 (guided entry of tail-anchored proteins factor 3, ATPase)
- GNG10 (G protein subunit gamma 10)
- GNG5 (G protein subunit gamma 5)
- GSTO1 (glutathione S-transferase omega 1)
- HAX1 (HCLS1 associated protein X-1)
- HCCS (holocytochrome c synthase)
- HSD17B10 (hydroxysteroid 17-beta dehydrogenase 10)
- LAMTOR1 (late endosomal/lysosomal adaptor, MAPK and MTOR activator 1)
- LAMTOR2 (late endosomal/lysosomal adaptor, MAPK and MTOR activator 2)
- LAMTOR5 (late endosomal/lysosomal adaptor, MAPK and MTOR activator 5)
- LSM10 (LSM10, U7 small nuclear RNA associated)
- LYSET (lysosomal enzyme trafficking factor)
- MED27 (mediator complex subunit 27)
- MRPL24 (mitochondrial ribosomal protein L24)
- MRPL40 (mitochondrial ribosomal protein L40)
- MRPL43 (mitochondrial ribosomal protein L43)
- MRPL53 (mitochondrial ribosomal protein L53)
- MRPL54 (mitochondrial ribosomal protein L54)
- MRPS24 (mitochondrial ribosomal protein S24)
- MYDGF (myeloid derived growth factor)
- NAA20 (N-alpha-acetyltransferase 20, NatB catalytic subunit)
- NDUFA1 (NADH:ubiquinone oxidoreductase subunit A1)
- NDUFA8 (NADH:ubiquinone oxidoreductase subunit A8)
- NDUFB3 (NADH:ubiquinone oxidoreductase subunit B3)
- NOP10 (NOP10 ribonucleoprotein)
- NPC2 (NPC intracellular cholesterol transporter 2)
- NSMCE1 (NSE1 component of SMC5/6 complex)
- NUBP1 (NUBP iron-sulfur cluster assembly factor 1, cytosolic)
- NUDT2 (nudix hydrolase 2)
- OVCA2 (OVCA2 serine hydrolase domain containing)
- PARK7 (Parkinsonism associated deglycase)
- PARL (presenilin associated rhomboid like)
- PDCL3 (phosducin like 3)
- PDZD11 (PDZ domain containing 11)
- PFDN1 (prefoldin subunit 1)
- PFDN2 (prefoldin subunit 2)
- PLGRKT (plasminogen receptor with a C-terminal lysine)
- POLE4 (DNA polymerase epsilon 4, accessory subunit)
- POLR2G (RNA polymerase II subunit G)
- PPP1R7 (protein phosphatase 1 regulatory subunit 7)
- PSMB1 (proteasome 20S subunit beta 1)
- PSMB3 (proteasome 20S subunit beta 3)
- PSMB6 (proteasome 20S subunit beta 6)
- PSMB7 (proteasome 20S subunit beta 7)
- PSMD4 (proteasome 26S subunit ubiquitin receptor, non-ATPase 4)
- RAB9A (RAB9A, member RAS oncogene family)
- RNASEK (ribonuclease K)
- RNF181 (ring finger protein 181)
- RPL26L1 (ribosomal protein L26 like 1)
- S100A11 (S100 calcium binding protein A11)
- SDHB (succinate dehydrogenase complex iron sulfur subunit B)
- SEC61B (SEC61 translocon subunit beta)
- SEC61G (SEC61 translocon subunit gamma)
- SF3B5 (splicing factor 3b subunit 5)
- SLC61A1 (solute carrier family 61 member 1)
- SNAPIN (SNAP associated protein)
- SRA1 (steroid receptor RNA activator 1)
- TIMM10 (translocase of inner mitochondrial membrane 10)
- TMED1 (transmembrane p24 trafficking protein 1)
- TMEM14C (transmembrane protein 14C)
- TMEM187 (transmembrane protein 187)
- TMEM208 (transmembrane protein 208)
- TMEM60 (transmembrane protein 60)
- TOMM6 (translocase of outer mitochondrial membrane 6)
- TRAPPC1 (trafficking protein particle complex subunit 1)
- TSPO (translocator protein)
- TXN (thioredoxin)
- UBL7 (ubiquitin like 7)
- UROD (uroporphyrinogen decarboxylase)
- UXT (ubiquitously expressed prefoldin like chaperone)
